# Spinocerebellar ataxia with axonal neuropathy type 2 ORPHA:64753

Organism: Homo sapiens
Source: Enrichr library Orphanet Augmented 2021
Set type: genes associated with a disease
Resource: http://www.orphadata.org/

Genes (102):
ACAP1, AKAP13, AKNA, ANKRD44, AOAH, ARHGAP15, ARHGAP25, ARHGAP30, ARHGAP9, BIN2, C16orf54, C5orf58, CARD8, CD244, CD300A, CD37, CD48, CD52, CD53, CD84, CLEC2D, CR1, CYTH4, CYTIP, DOCK2,
DOCK8, DOK2, EVI2B, FGD2, FGR, GAPT, GBP5, GPR174, GPR18, GPR183, GPR65, GVINP1, HCK, HCLS1, IGSF6, IKZF1, IL10RA, IL16, IRAG2, ITGAL, ITGAM, ITGAX, ITK, ITSN2, JAML,
KLHL6, LAIR1, LCP1, LCP2, LILRB1, LILRB2, LY9, MNDA, MPEG1, MYO1F, MYO1G, NCF1, NCF1B, NCF4, NCKAP1L, NLRC3, P2RY10, PARP8, PARVG, PATL2, PIK3AP1, PIK3CG, PIK3R5, PLEK, PSTPIP1,
PTPN22, PTPRC, PYHIN1, RASAL3, RCSD1, RESF1, SAMSN1, SASH3, SELL, SETX, SIGLEC10, SLA, SLAMF1, SLAMF6, SMCHD1, SNX20, STK4, TAGAP, TASL, TIPE2, TNFSF8, TRAF3IP3, TUT7, UBR2, USP15,
VAV1, WDFY4
